DMC1 (Homo sapiens): relations recorded in MSigDB transcription factor motif sets

DMC1 has its expression controlled by AHR; FOXJ2; IL10; MEIS1; POU2F1; REPIN1; TAL1; TCF4; TFAP4; TGIF1.